Transcription factor: ZNF540 (zinc finger protein 540)
Species: Homo sapiens
Database: ChEA3 tissue library, heart
Content: genes co-expressed with the factor in samples of this tissue

Co-expressed genes (300):
ITM2A, DECR1, PTGR2, HELQ, ZC2HC1C, U2AF1L4, HPGDS, LPAR6, MRPS28, GPNMB, ZNF438, NUDT13, NDUFAF5, DNAAF3, NOAZFP, NIPSNAP3B, CLGN, GPR34, PTPRM, ZNF235, MTERF2, ZNF684, ADHFE1, MS4A6A, ENPP4,
ASAH1, SCAPER, FSD2, RPGRIP1, ZNF879, PRORSD1P, SLC16A14, OMD, PRKAG2, CDADC1, NLRC4, LYPLAL1, RP5-1049N15.2, RNFT1, TUBE1, SMIM30, ZNF570, PIP5K1B, CEP83, DGLUCY, P2RY13, EPM2A, MRPS22, ACADM, MLF1,
PDE7A, GAB3, KAT2B, ARMCX1, CHURC1, RGS6, SMIM11B, SLU7, RCBTB2, SLC25A12, IL32, RAD51AP2, FDXACB1, MAOB, GCDH, KLHDC1, PRKN, MAPDA, SMIM5, BIVM, DENND6A, THYN1, MTHFR, C10orf62, TASL,
TOR1AIP1, PPP1R3E, PPP1R3G, DPF3, LAIR1, TENT5A, ICAM2, ZNF248, TPRKB, FHIT, APOL3, ART3, PHYH, LIMCH1, HBEGF, H2BC21, ETFRF1, GTPBP10, UQCR10, MTHFD2P1, ATP5MK, CLEC1A, IFIH1, DCAF6, CDH23,
TRIM63, TNFSF8, HERC6, AC074367.1, MAT2B, ZBED8, ABCA5, ETFDH, JMJD6, CAST, MPL, MTIF3, ZNF34, SLC25A20, IHO1, RNASEH2B, NAP1L5, AFMID, RNASE6, ZBTB43, CDNF, TDRD3, IL10, FBXL17, DPH6,
ARHGEF37, ACAD11, ATRAID, CALCOCO2, TARS3, NLRC3, TOB1, P2RY12, HSDL2, SOS2, SPAG7, SESN1, MCCC1, CCT6B, GDF9, B3GLCT, SGCG, MLH1, RNF43, SLC25A27, GIMAP5, CPEB3, MTUS1, DNAJC17, KALRN,
LRRC39, RWDD3, ASB11, ZNF547, APOBEC2, CD3G, PLA2G4C, NCF1B, CHRM2, ME3, DAZAP2, C12orf57, GFM1, COX7C, NUDT6, PFKM, PTCD3, UFSP2, FGD2, TIMM21, PEX3, MAPKAPK3, TRDN, RP11-154D6.2, ING4,
SCML1, METTL14, RCAN2, TMEM38B, PPP3CB, TMEM71, RETREG1, VDAC3, SYTL3, TIMM44, KLHL7, CHUK, AC004386.4, ZNF680, ACTN2, ZNF25, FOLR2, PMS2P2, AC104389.1, RASD1, CD28, C18orf32, VPS45, DCTN6, RFESD,
FAM110B, RPL7AP64, MPP1, EEPD1, ZNF221, ZNF181, MRPS10, TTC33, TRAPPC13, MS4A7, SDR42E2, FASTKD1, GSAP, DNAI7, RGS1, SPMIP6, CTD-2290C23.1, CAVIN4, UCHL5, NDUFA2, ZMYM6, WHAMM, HAVCR2, RP11-618P17.4, CDH19,
COX18, DPEP2, GALNT18, POLB, TNNI3K, PKIA, LYRM1, CD47, MYNN, GZMA, ZNF791, RP11-540D14.8, RBFOX1, SUGP1, CCDC9, LYRM7, MAGOH2P, NDUFS7, IL15, AIFM1, ABCF3, ZFAND1, EIF4A2, HERC3, TRMT61B,
C11orf21, FAM76A, CD86, MCCC2, SPATA1, FRY, RAP1A, PRDX3, P2RY14, CTC-454I21.3, ZNF2, NMNAT3, NXNL1, BCKDHB, LNP1, CBLN1, TMEM143, UBTFL11, C11orf71, AC003973.1, SEPTIN4, OXSM, STARD8, CTD-2192J16.24, ARHGAP15,
NDUFA5, APOOL, ACO2, PPP4R1L, EIF1AX, MYOM2, PXT1, ACADVL, AL590235.1, MAEL, CNR2, POP4, IL5RA, PPM1N, PDSS2, MINDY1, LRRC2, FAM114A2, LACTB2, LY86, WDR31, SETD3, STRN3, HSD17B7P2, FBXO3
